# rhodopsin kinase activity

Organism: Gallus gallus
Source: Gene Ontology annotations
Aspect: molecular function
Evidence codes: IBA biological aspect of ancestor; IEA electronic annotation

Catalysis of the reaction: ATP + rhodopsin = ADP + phosphorhodopsin.

Genes annotated directly (1):
- GRK7 (G protein-coupled receptor kinase 7): enables, IEA; IBA

Identifier: GO:0050254
Synonyms: rhodopsin kinase (phosphorylating) activity
Parent terms: is a G protein-coupled receptor kinase activity
